Organism: Drosophila melanogaster
Source: Alliance of Genome Resources disease annotations

Associated genes (1):
- ninaE (neither inactivation nor afterpotential E): implicated, CEC (P{GMR-ninaE.P37H}unspecified) PMID:37464094; CEC (M{ninaE.P37H.GFP}unspecified) PMID:37022709; CEC (P{UAS-ninaE.P37H}unspecified) PMID:37464094; 7 more

Disease: retinitis pigmentosa 4
A retinitis pigmentosa that has material basis in mutation in the RHO gene on chromosome 3q22.
Identifier: DOID:0110372
Synonyms: rhodopsin-related retinitis pigmentosa; RP4
Parent terms: is a autosomal dominant disease; is a autosomal recessive disease; is a retinitis pigmentosa
